# ZBTB32 (zinc finger and BTB domain containing 32)

Organism: Homo sapiens
Source: ChEA3 tissue library, cervix
Content: genes co-expressed with the factor in samples of this tissue

Co-expressed genes (300):
NBPF1, POLR1HASP, FBXL22, CCDC150P1, SDHAP1, RP11-504P24.3, BMS1P2, RP3-472M2.2, STRIP1, SLC71A3P, C20orf204, CHRNB2, EIF4ENIF1, RP11-458D21.5, HNRNPA1P76, PELI3, LRRC37BP1, MLYCD, PDPR, SERHL2, HEATR4, KRT18P57, AGAP5, CASP8AP2, FAM231D,
RP11-572F4.1, RP4-533D7.3, CSPG4P10, PARGP1, CCDC180, PDPK1, MATN1, PCBP2P1, RP11-495P10.10, ZBTB45P1, RP4-803A2.2, RP11-574K11.31, ZNF518A, PDPK2P, LINC00680, RP11-686G8.1, MRPS6P2, BMS1P4, THBS3, PRPH, GFOD3P, CYP4A11, FAM86HP, ULK4P2, SULT1A3,
RAB40A, THTPA, RP11-124L9.6, BEAN1, CTB-20D2.1, NKAPP1, TPTEP1, ZNF839, ULK4P1, NBPF12, BLID, DNM1P51, MYOT, RFX4, RP1-283E3.4, XX-CR54.1, TUBA3D, ZNF337, BP-2189O9.2, FAM135B, INSL6, PARG, SETMAR, ENO4, RP11-98J23.2,
RP11-100G15.12, SLC7A4, RP11-454P7.3, GUSBP9, TAOK1, AC006116.20, RPL23AP52, C1QTNF9, SPDYE1, CSPG4P11, TUNAR, GUSBP2, PDZK1, HCG27, RPL13P6, PDXDC1, XKR5, CSNK1A1P1, CSNK1G1, AC097374.2, RP11-77K12.5, ADAM20, MYO1H, C14orf180, ACKR5,
HMGN2P35, SLC35F4, TAS2R12P, SPDYE15, ENDOU, KIF28P, CTC-250P20.2, RP11-84A14.6, KCNJ10, MBLAC1, RP11-23J9.7, RP11-353N4.5, HMGN2P38, UBE2L2, FGF14, TRIOBP, RP11-726G1.1, TCL1B, PTPRB, H2BP2, CROCC2, SSPOP, AKAP17BP, RP11-401E9.3, RP11-145E5.5,
KCNJ13, KDM8, RBBP4P2, RP11-98L12.2, BPIFB9P, RPSAP41, PDZK1P1, SIGLEC16, EEF1DP7, SUGT1P3, KRASP1, OFD1P6Y, FAM86DP, TREH, PFN1P8, CD99P1, BP-2171C21.2, OR5BK1P, CTD-2104P17.1, HAPSTR1, ANKRD20A17P, RP11-144C15.1, RPL23AP34, RP11-472I20.5, RP11-69H7.2,
YWHAEP7, AC130709.1, HNRNPA1P68, PLGLB1, CLRN1, KRTAP5-11, CCDC196, TMC3, RP11-50E11.2, ENPP7P4, NEURL4, MRPL35P3, VSTM2A, AC009120.3, PZP2P, SEPTIN7P6, RP5-937E21.8, CTD-2547E10.6, AC005779.2, GPR79P, RP11-894J14.5, RAB6C-AS1, SLC5A1, KCNK4, RP3-391O22.3,
KRT18P60, PFN1P10, RP11-166N6.3, RP11-403I13.9, RP11-73B2.6, RP11-508N22.9, RP11-848G14.2, SMURF2P1, RP11-574E24.3, RP11-586K12.13, CCL27, MED28P7, RP11-741G21.1, RP11-6B6.3, SEPTIN14P19, CSPG4P13, CRHBP, HMGB1P35, PTP4A1P6, PNOC, TTC36, RP1-131F15.2, AC016582.2, RP11-404P21.9, RP11-690I21.3,
RPL23AP51, RP11-403P17.5, GLUD1P3, AMZ1, ADRB3, PFN1P4, BPHL, NRXN1, HMCN2, RP11-885B4.2, RTL1, SLC25A18, SLC6A21P, RP11-613H2.1, RP11-402G3.5, RP11-848P1.9, CTB-16J4.1, AP000304.12, FAM86FP, AC131097.4, OR5BT1P, AF011889.5, ACSM5P1, IDSP1, H3P4,
OR52V1P, RP11-403I13.4, RP11-15B24.3, PFN1P3, REG3A, CTD-2285G11.1, RP11-322N21.2, CADM3, ADAM20P1, ANTXRLP1, TBC1D26, RP11-433C9.3, TRGV1, GNRHR, PRSS2, RP11-65B7.2, UGT2A3, RSU1P3, FXYD6-FXYD2, MGAM2, MRPL42P4, SHISA6, PPP1R2P2, IGKJ2, DEFB109B,
DLGAP2, IGKJ1, RP11-481L19.3, WEE2, RP11-119D9.4, TRBV27, PLGLB2, GRIP2, RNF186, UBE2Q2P11, NUS1P2, AC023908.1, MUC22, MS4A15, TRGV2, ZNF727, PGAM2, PPP1R2P1, HCG22, LDC1P, TMEM238L, CYP4F24P, KRTDAP, DEFB109A, ALX3,
UBE2Q2P6, FAM3D, ACR, RP11-206L10.8, PRSS51, BMS1P21, CLDN34, CEACAM20, IGKJ4, MYCN, PLAC9, PRAC2, PARP4P3, RP11-505K9.4, GLUD1P2, ANKRD62P1, SPDYE18, GRIFIN, CCDC179, RNY4P13, ZNF705A, RP11-74M13.5, FAM238A, CALCB, RAB44
